posterior mesencephalic central artery
Danio rerio, ZFIN single-gene phenotypes, by affected structure or process

Project dorsally from BCA to irrigate the caudal part of midbrain.

Identifier: ZFA:0005079
Synonyms: caudal mesencephalic central artery; PMCtA
Parent terms: is a central artery
Aspect: zebrafish anatomy

Genes whose perturbation gives this phenotype (2):
- grik5 (glutamate ionotropic receptor kainate type subunit 5): (hypoplastic) la116Tg + MO1-grik5 ZDB-PUB-190305-2
- rspo1 (R-spondin 1): (absent) y1Tg/y1Tg + MO3-rspo1 ZDB-PUB-111027-31; (absent) rspo1<y135/y135>; y1Tg/y1Tg ZDB-PUB-111027-31
